microRNA set: artery smooth muscle contraction (GO:0014824)
Species: Mus musculus
Database: miEAA, GO Annotations indirect mature

microRNAs (13):
mmu-miR-431-5p, mmu-miR-5119, mmu-miR-105, mmu-miR-362-5p, mmu-miR-677-5p, mmu-miR-741-3p, mmu-miR-216a-5p, mmu-miR-1933-3p, mmu-miR-324-3p, mmu-miR-669e-5p, mmu-miR-3071-5p, mmu-miR-706, mmu-miR-3074-2-3p
